Disease: Retinoschisis
Species: Homo sapiens
Database: DisGeNET, all sources
UMLS: C0152439
Class: Disease or Syndrome

Score 0.3 or more (1):
RS1

Score 0.1 to 0.3 (4):
ACTB, ACTG1, CDKL5, NR2E3

Score below 0.1, mostly text-mined (8):
- PLXNA2 (plexin A2)
- DMD (dystrophin)
- RPE (ribulose-5-phosphate-3-epimerase)
- COL2A1 (collagen type II alpha 1 chain)
- PHEX (phosphate regulating endopeptidase X-linked)
- RPGR (retinitis pigmentosa GTPase regulator)
- FNDC3A (fibronectin type III domain containing 3A)
- RAX (retina and anterior neural fold homeobox)
